Organism: Gallus gallus
Source: Gene Ontology annotations
Aspect: biological process
Evidence codes: IBA biological aspect of ancestor; IEA electronic annotation; ISS sequence or structural similarity

Genes annotated directly (5):
- FSHB (follicle stimulating hormone beta subunit): involved in, IEA
- FSHR (follicle stimulating hormone receptor): involved in, IEA
- PTPRN (protein tyrosine phosphatase, receptor type N): involved in, IBA
- RAB11FIP2 (RAB11 family interacting protein 2): involved in, IEA
- SELENOT (selenoprotein T): involved in, ISS

GO term: insulin secretion involved in cellular response to glucose stimulus
The regulated release of proinsulin from secretory granules (B granules) in the B cells of the pancreas; accompanied by cleavage of proinsulin to form mature insulin, in response to a glucose stimulus.
Identifier: GO:0035773
Synonyms: insulin secretion involved in cellular response to glucose
Parent terms: is a insulin secretion; is a establishment of localization in cell; part of cellular response to glucose stimulus
